# regulation of protein localization

Organism: Arabidopsis thaliana
Source: Gene Ontology annotations
Aspect: biological process
Evidence codes: IDA direct assay; IMP mutant phenotype

Any process that modulates the frequency, rate or extent of any process in which a protein is transported to, or maintained in, a specific location.

Genes annotated directly (10):
- ABI4 (Integrase-type DNA-binding superfamily protein): acts upstream of or within, IDA PMID:21097710
- BSU1 (Serine/threonine protein phosphatase family protein): acts upstream of or within, IDA PMID:17873094
- GSK1 (GSK3/SHAGGY-like protein kinase 1): acts upstream of or within, IDA PMID:17873094
- MYB0 (myb domain protein 0): acts upstream of or within, IMP PMID:18434419
- PIN1AT (peptidylprolyl cis/trans isomerase, NIMA-interacting 1): acts upstream of or within, IMP PMID:26791759
- RGF4 (root meristem growth factor-like protein): acts upstream of or within, IDA PMID:22421050
- RGF6 (root meristem growth factor): acts upstream of or within, IDA PMID:22421050
- RGF9 (root meristem growth factor): acts upstream of or within, IDA PMID:22421050
- SKdZeta (SHAGGY-related protein kinase dZeta): acts upstream of or within, IDA PMID:17873094
- TTG1 (Transducin/WD40 repeat-like superfamily protein): acts upstream of or within, IMP PMID:18434419

Further genes annotated to more specific terms (72):
- AT3G48675 (egg cell-secreted-like protein (DUF1278))
- EC1.1 (egg cell-secreted-like protein (DUF1278))
- AT5G42895 (ECA1 gametogenesis related family protein)
- AT3G42565 (ECA1 gametogenesis related family protein)
- AT5G36480 (ECA1 gametogenesis related family protein)
- AT5G36659 (ECA1 gametogenesis related family protein)
- EXO70E2 (exocyst subunit exo70 family protein E2)
- AT5G36520 (ECA1 gametogenesis related family protein)
- DAL1 (E3 Ubiquitin ligase family protein)
- AT2G18840 (Integral membrane Yip1 family protein)
- AT5G36661 (ECA1 gametogenesis related family protein)
- AT1G16860 (Ubiquitin-specific protease family C19-related protein)
- AT3G45248 (ECA1 gametogenesis related family protein)
- AT2G27315 (egg cell-secreted-like protein (DUF1278))
- AT5G36657 (ECA1 gametogenesis related family protein)
- AT5G60945 (ECA1 gametogenesis related family protein)
- AT5G53905 (prolamin-like protein)
- AT5G36662 (ECA1 gametogenesis related family protein)
- AT3G45285 (ECA1 gametogenesis related family protein)
- EC1.5 (Egg cell-secreted-like protein (DUF1278))
- AT5G36540 (ECA1 gametogenesis related family protein)
- AT2G22155 (ECA1 gametogenesis family protein)
- AT5G52965 (egg cell-secreted-like protein (DUF1278))
- AT3G05940 (organic solute transporter ostalpha protein (DUF300))
- CIP1 (COP1-interactive protein 1)
- AT4G35165 (egg cell-secreted-like protein (DUF1278))
- AMSH3 (associated molecule with the SH3 domain of STAM 3)
- AT5G36330 (ECA1 gametogenesis related family protein)
- AT4G30260 (Integral membrane Yip1 family protein)
- AT5G53740 (uncharacterized protein)
- AT2G14378 (egg cell-secreted-like protein (DUF1278))
- AT3G45275 (ECA1 gametogenesis related family protein)
- AT1G78880 (Ubiquitin-specific protease family C19-related protein)
- AT4G32250 (Protein kinase superfamily protein)
- EC1.4 (Egg cell-secreted-like protein (DUF1278))
- CDF1
- AT3G03272 (prolamin-like protein (DUF1278))
- RMA1 (RING membrane-anchor 1)
- AT3G45252 (ECA1 gametogenesis related family protein)
- ZCF61 (E3 Ubiquitin ligase family protein)
- AT2G22145 (ECA1 gametogenesis related family protein)
- AT5G36370 (ECA1 gametogenesis related family protein)
- AT5G44495 (ECA1 gametogenesis related family protein)
- AT5G48210 (prolamin-like protein (DUF1278))
- AT5G17340 (Putative membrane lipoprotein)
- MPB2C (movement protein binding protein 2C)
- AT5G36320 (ECA1 gametogenesis related family protein)
- AT5G15000 (ECA1 gametogenesis family protein)
- AT5G36340 (ECA1 gametogenesis related family protein)
- AT3G45245 (ECA1 gametogenesis related family protein)
- AT5G54062 (egg cell-secreted-like protein)
- AT5G53742 (egg cell-secreted-like protein (DUF1278))
- EC1.3 (Egg cell-secreted protein (DUF1278))
- CJD1 (Chloroplast J-like domain 1)
- VTI13 (vesicle transport V-snare 13)
- AT5G36739 (ECA1 gametogenesis related family protein)
- AT5G60964 (ECA1 gametogenesis related family protein)
- AT2G20920 (chaperone (DUF3353))
- AT5G36738 (ECA1 gametogenesis related family protein)
- AT5G36658 (ECA1 gametogenesis related family protein)
- AT5G26740 (organic solute transporter ostalpha protein (DUF300))
- EC1.2 (Egg cell-secreted-like protein (DUF1278))
- AT5G51105 (ECA1 gametogenesis family protein (DUF1278))
- AT5G36490 (ECA1 gametogenesis related family protein)
- MEMB12 (membrin 12)
- BIN2 (Protein kinase superfamily protein)
- AT5G36500 (ECA1 gametogenesis related family protein)
- CRP4 (ECA1 gametogenesis related family protein)
- AT5G36550 (ECA1 gametogenesis related family protein)
- AT2G24205 (ECA1 gametogenesis related family protein)
- AT5G14995 (ECA1 gametogenesis related family protein)
- AT5G36310 (ECA1 gametogenesis related family protein)

Identifier: GO:0032880
Synonyms: regulation of cellular protein localisation; regulation of cellular protein localization; regulation of protein localisation
Parent terms: is a regulation of localization
Regulates: regulates intracellular protein localization
Child terms with annotated genes: regulation of establishment of protein localization (19); regulation of protein localization to nucleus (1); negative regulation of protein localization (4); positive regulation of protein localization (9); regulation of protein localization to cell periphery (3); regulation of protein localization to membrane (3); regulation of protein localization to cell surface (52)
